Gene group: Pseudoautosomal region 1 (PAR1)
Species: Homo sapiens
Database: HGNC gene groups
Identifier: HGNC group 715
Parent terms: subgroup of Pseudoautosomal regions

Members (25):
ZBED1 AKAP17A PLCXD1 IL3RA GTPBP6 ASMT FABP5P13 SHOX ASMTL LINC00685 SLC25A6 CD99P1 CRLF2 LINC00106 P2RY8 PPP2R3B CSF2RA XG CD99 LINC00102 MIR3690 MIR6089 ASMTL-AS1 DHRSX-IT1 DHRSX
